Organism: Candida parapsilosis CDC317
Source: Gene Ontology annotations
Aspect: biological process
Evidence codes: IEA electronic annotation

Genes annotated directly (1):
- UBC4 (E2 ubiquitin-conjugating protein): acts upstream of or within, IEA

GO term: SCF-dependent proteasomal ubiquitin-dependent protein catabolic process
The chemical reactions and pathways resulting in the breakdown of a protein or peptide by hydrolysis of its peptide bonds, initiated by the covalent attachment of ubiquitin, with ubiquitin-protein ligation catalyzed by an SCF (Skp1/Cul1/F-box protein) complex, and mediated by the proteasome.
Identifier: GO:0031146
Synonyms: SCF-dependent proteasomal ubiquitin-dependent protein breakdown; SCF-dependent proteasomal ubiquitin-dependent protein catabolism; SCF-dependent proteasomal ubiquitin-dependent protein degradation
Parent terms: is a proteasome-mediated ubiquitin-dependent protein catabolic process
